xanthinuria type I
Danio rerio, Alliance of Genome Resources disease annotations

A xanthinuria characterized by isolated deficiency of xanthine dehydrogenase that has material basis in homozygous or compound heterozygous mutation in the XDH gene on chromosome 2p23.

Identifier: DOID:0070452
Synonyms: HEREDITARY XANTHINURIA TYPE 1; XAN1
Parent terms: is a xanthinuria
Evidence codes: IEA electronic annotation

Associated genes (1):
- xdh (xanthine dehydrogenase): implicated via orthology, IEA based on XDH (Hsa)
